Mammary Neoplasms, Experimental
Homo sapiens, DisGeNET, curated associations

UMLS: C0024668
Class: Neoplastic Process; Experimental Model of Disease

Associated genes (155):
- ANXA1: score 0.50; CTD; 2 papers
- CCND1: score 0.50; CTD; 3 papers
- BRCA1: score 0.50; CTD; 2 papers
- CCNH: score 0.50; CTD; 1 papers
- CDK4: score 0.50; CTD; 3 papers
- ERBB2: score 0.50; CTD; 2 papers
- ESR1: score 0.50; CTD; 1 papers
- ESR2: score 0.50; CTD; 1 papers
- GH1: score 0.50; CTD; 2 papers
- HMOX1: score 0.50; CTD; 1 papers
- HRAS: score 0.50; CTD; 2 papers
- LNPEP: score 0.50; CTD; 1 papers
- MMP2: score 0.50; CTD; 1 papers
- MMP9: score 0.50; CTD; 1 papers
- PHB1: score 0.50; CTD; 1 papers
- PTK2 (protein tyrosine kinase 2): score 0.50; CTD; 1 papers
- RNPEP: score 0.50; CTD; 1 papers
- STAT5A: score 0.50; CTD; 3 papers
- ACTB: score 0.30; CTD; 1 papers
- ACTG1: score 0.30; CTD; 1 papers
- ACTN4: score 0.30; CTD; 1 papers
- ADCY5: score 0.30; CTD; 1 papers
- AFP: score 0.30; CTD; 1 papers
- AGTR2: score 0.30; CTD; 1 papers
- ALCAM: score 0.30; CTD; 1 papers
- ANXA4: score 0.30; CTD; 1 papers
- XIAP: score 0.30; CTD; 1 papers
- AQP1 (aquaporin 1 (Colton blood group)): score 0.30; CTD; 1 papers
- DDR1: score 0.30; CTD; 1 papers
- CAPZB: score 0.30; CTD; 1 papers
- SCARB1: score 0.30; CTD; 1 papers
- CD44: score 0.30; CTD; 1 papers
- CDC42: score 0.30; CTD; 1 papers
- CDH1: score 0.30; CTD; 1 papers
- CDK6: score 0.30; CTD; 1 papers
- CDS1 (CDP-diacylglycerol synthase 1): score 0.30; CTD; 1 papers
- CNN3: score 0.30; CTD; 1 papers
- COL5A1: score 0.30; CTD; 1 papers
- CSN2: score 0.30; CTD; 2 papers
- CSN3: score 0.30; CTD; 1 papers
- SLC25A10: score 0.30; CTD; 1 papers
- DBI: score 0.30; CTD; 1 papers
- DES: score 0.30; CTD; 1 papers
- DUSP6: score 0.30; CTD; 1 papers
- S1PR1: score 0.30; CTD; 1 papers
- EEF1A1 (eukaryotic translation elongation factor 1 alpha 1): score 0.30; CTD; 1 papers
- EGFR: score 0.30; CTD; 2 papers
- EIF5A: score 0.30; CTD; 1 papers
- ENO1: score 0.30; CTD; 1 papers
- EPHX1: score 0.30; CTD; 1 papers
- FABP4: score 0.30; CTD; 1 papers
- ACSL1: score 0.30; CTD; 1 papers
- EFEMP1 (EGF-like fibulin extracellular matrix protein 1): score 0.30; CTD; 1 papers
- FN1: score 0.30; CTD; 1 papers
- GATA3: score 0.30; CTD; 1 papers
- GATM (glycine amidinotransferase): score 0.30; CTD; 1 papers
- GGT1: score 0.30; CTD; 1 papers
- GNAI2: score 0.30; CTD; 1 papers
- GSS (glutathione synthetase): score 0.30; CTD; 1 papers
- HBA1: score 0.30; CTD; 1 papers
- HNRNPA1 (heterogeneous nuclear ribonucleoprotein A1): score 0.30; CTD; 1 papers
- HNRNPAB: score 0.30; CTD; 1 papers
- ID1: score 0.30; CTD; 1 papers
- ID3: score 0.30; CTD; 1 papers
- ID4: score 0.30; CTD; 1 papers
- IGF1: score 0.30; CTD; 3 papers
- IL6ST: score 0.30; CTD; 1 papers
- IL10: score 0.30; CTD; 1 papers
- INSIG1: score 0.30; CTD; 1 papers
- KRT5: score 0.30; CTD; 1 papers
- STMN1: score 0.30; CTD; 1 papers
- LGALS7: score 0.30; CTD; 1 papers
- LPL: score 0.30; CTD; 1 papers
- EPCAM: score 0.30; CTD; 1 papers
- MDH2: score 0.30; CTD; 1 papers
- KITLG: score 0.30; CTD; 1 papers
- MGP: score 0.30; CTD; 2 papers
- MIF: score 0.30; CTD; 1 papers
- MT-CO1: score 0.30; CTD; 1 papers
- OXT: score 0.30; CTD; 2 papers
- PEBP1: score 0.30; CTD; 1 papers
- FURIN: score 0.30; CTD; 2 papers
- PDGFA: score 0.30; CTD; 2 papers
- PGAM1 (phosphoglycerate mutase 1): score 0.30; CTD; 1 papers
- PGR: score 0.30; CTD; 1 papers
- PIK3R1: score 0.30; CTD; 1 papers
- PKM: score 0.30; CTD; 1 papers
- PPARA: score 0.30; CTD; 1 papers
- MAP2K7: score 0.30; CTD; 1 papers
- PRL: score 0.30; CTD; 1 papers
- PRLR (prolactin receptor): score 0.30; CTD; 1 papers
- PSMA4: score 0.30; CTD; 1 papers
- PSME1: score 0.30; CTD; 1 papers
- PTBP1: score 0.30; CTD; 1 papers
- PTGER1: score 0.30; CTD; 1 papers
- PTN: score 0.30; CTD; 1 papers
- RAN: score 0.30; CTD; 2 papers
- RASA1: score 0.30; CTD; 1 papers
- RASGRF2: score 0.30; CTD; 1 papers
- RB1: score 0.30; CTD; 1 papers
- RBP1: score 0.30; CTD; 1 papers
- RBP4: score 0.30; CTD; 1 papers
- RCN1: score 0.30; CTD; 1 papers
- RPL3: score 0.30; CTD; 1 papers
- RPL6: score 0.30; CTD; 1 papers
- RPS14 (ribosomal protein S14): score 0.30; CTD; 1 papers
- S100A6: score 0.30; CTD; 1 papers
- SCD: score 0.30; CTD; 2 papers
- SELENOP: score 0.30; CTD; 2 papers
- SRSF2: score 0.30; CTD; 1 papers
- SGK1: score 0.30; CTD; 1 papers
- SLC12A2: score 0.30; CTD; 1 papers
- SNCG: score 0.30; CTD; 1 papers
- SNRPD3: score 0.30; CTD; 1 papers
- SOD2: score 0.30; CTD; 1 papers
- SOX9: score 0.30; CTD; 1 papers
- SPP1: score 0.30; CTD; 1 papers
- STAT3: score 0.30; CTD; 1 papers
- AURKA: score 0.30; CTD; 1 papers
- PRDX2: score 0.30; CTD; 1 papers
- TF: score 0.30; CTD; 2 papers
- TFF1: score 0.30; CTD; 1 papers
- TGFA: score 0.30; CTD; 1 papers
- THRSP: score 0.30; CTD; 1 papers
- TKT: score 0.30; CTD; 1 papers
- TLE4: score 0.30; CTD; 1 papers
- TPM3: score 0.30; CTD; 2 papers
- TRPS1: score 0.30; CTD; 1 papers
- UBE2I (ubiquitin conjugating enzyme E2 I): score 0.30; CTD; 1 papers
- UCP2: score 0.30; CTD; 1 papers
- EZR: score 0.30; CTD; 1 papers
- XDH: score 0.30; CTD; 1 papers
- XRCC3: score 0.30; CTD; 1 papers
- YWHAZ: score 0.30; CTD; 1 papers
- CASK: score 0.30; CTD; 1 papers
- NCOA1: score 0.30; CTD; 1 papers
- VAMP8: score 0.30; CTD; 1 papers
- TNFSF10: score 0.30; CTD; 1 papers
- LIN7A (lin-7 cell polarity scaffold A): score 0.30; CTD; 1 papers
- TSC22D1 (TSC22 domain family member 1): score 0.30; CTD; 1 papers
- CDKL2: score 0.30; CTD; 1 papers
- MPZL1: score 0.30; CTD; 1 papers
- ABCG2: score 0.30; CTD; 1 papers
- GDA: score 0.30; CTD; 1 papers
- MRC2: score 0.30; CTD; 1 papers
- BASP1: score 0.30; CTD; 1 papers
- SPINT2: score 0.30; CTD; 1 papers
- PLK2: score 0.30; CTD; 1 papers
- PADI4: score 0.30; CTD; 1 papers
- NSMF: score 0.30; CTD; 1 papers
- G0S2: score 0.30; CTD; 1 papers
- LSR: score 0.30; CTD; 2 papers
- KRT71: score 0.30; CTD; 1 papers
- TUBB2B: score 0.30; CTD; 1 papers
- GLYCAM1: score 0.30; CTD; 1 papers
